spondyloepimetaphyseal dysplasia, Pakistani type
Mus musculus, Alliance of Genome Resources disease annotations

A spondyloepimetaphyseal dysplasia that is characterized by short stature, short and bowed lower limbs, mild brachydactyly, kyphoscoliosis, abnormal gait, enlarged knee joints, precocious osteoarthropathy, and normal intelligence.

Identifier: DOID:0050812
Synonyms: BCYM4; brachyolmia type 4 with mild epiphyseal and metaphyseal changes; PAPSS2-RELATED CONDITION; SEMD, Pakistani type; spondylodysplasia and premature pubarche; SPONDYLOEPIMETAPHYSEAL DYSPLASIA, PAPSS2 TYPE
Parent terms: is a autosomal recessive disease; is a spondyloepimetaphyseal dysplasia; is a Growth Disorders; is a Precocious Puberty
Evidence codes: IEA electronic annotation; TAS traceable author statement

Associated genes (1):
- Papss2 (3'-phosphoadenosine 5'-phosphosulfate synthase 2): implicated, TAS (Papss2<bm>) PMID:5713631 | implicated via orthology, IEA based on PAPSS2 (Hsa)
